regulation of MAPK cascade
Xenopus tropicalis, Gene Ontology annotations

Any process that modulates the frequency, rate or extent of signal transduction mediated by the MAP kinase (MAPK) cascade.

Identifier: GO:0043408
Synonyms: regulation of MAP kinase cascade; regulation of MAP kinase kinase kinase cascade; regulation of MAPKKK cascade; regulation of mitogen activated protein kinase cascade; regulation of mitogen activated protein kinase kinase kinase cascade; regulation of mitogen-activated protein kinase cascade
Parent terms: is a regulation of intracellular signal transduction
Regulates: regulates MAPK cascade
Child terms with annotated genes: regulation of stress-activated MAPK cascade (6); negative regulation of MAPK cascade (32); positive regulation of MAPK cascade (109); regulation of JNK cascade (32); regulation of ERK1 and ERK2 cascade (36); regulation of ERK5 cascade (2); regulation of p38MAPK cascade (6)
Aspect: biological process
Evidence codes: IBA biological aspect of ancestor; IEA electronic annotation

Genes annotated directly (2):
- npffr2 (neuropeptide FF receptor 2): acts upstream of or within, IEA
- traf2 (TNF receptor associated factor 2): acts upstream of or within, IEA

Genes annotated directly: involved in, IBA (73):
csf1r, grap, grap2, grb2, kdr, kdrl, LOC100490567, LOC100493985, LOC100495971, LOC100496269, LOC101730221, LOC101730936, LOC101732101, LOC101732166, LOC101732328, LOC101732794, LOC101733330, LOC101733468, LOC101733778, LOC101735228, LOC105947043, LOC108645249, LOC108645269, LOC108645372, LOC108645398,
LOC108645634, LOC108648112, LOC116406651, LOC116406964, LOC116406965, LOC116406966, LOC116406967, LOC116406968, LOC116406969, LOC116406970, LOC116406971, LOC116406972, LOC116406975, LOC116407991, LOC116407992, LOC116408021, LOC116408051, LOC116408223, LOC116408587, LOC116409467, LOC116409475, LOC116409704, LOC116410387, LOC116410493, LOC116410878,
LOC116410899, LOC116411572, LOC116411592, LOC116411656, LOC116411657, LOC116411660, LOC116411710, LOC116412251, LOC116412310, LOC116412384, map4k4, mink1, nrk, pak1, pak2, pak3, pak4, pak6, sla, sla2, stk3, stk40, tnik

Further genes annotated to more specific terms (152):
spry4, tlr3, fgfr4, dusp10.2, fgfr2, hrh3, htr1b, gadd45a, sh3rf3, avpi1, pebp1.2, dusp4, ptpn11b, erbb2, traf7, fgf10, gadd45b, flt4, drd5, cd44, hrh4.b2, tek, egfr, igf3, gpr37l1,
fgf4, adrb2, pp2d1, dusp3, drd1c, LOC105947943, bcar3, mapk8ip1, fgf20, taok3, tnfrsf10b, LOC100492550, cartpt, wnt7c, dusp8, fgfr1, arrb2, sh3rf1, sack1d, alkal2, ptpn11, adra1a, LOC116412276, rell2, htr5a,
pde8b, dusp13b.3, taok2, dusp9, ywhaz, ppef2, igf2, eda2r, styxl2, erbb3, spred3, adcyap1, wnt11, map2k7, dusp19, edar, fgf3, flcn, alkal1, map3k7, dusp10, fgf5, f2rl1, ern2, mdfic,
fas, cartptl, MGC145330, insr, pebp1, dusp6, ndrg4, adra1b, htr1d, spry3, styx, wnt7b, tnfrsf19, dusp5, fgfr3, fgf2, wnt7a, pdgfd, LOC100498398, ern1, dusp7, akap13, spry1, ptpn2, sh3rf2,
adra1d, gpr37, fgf19, pde8a, fgf22, hrh4.g2, htr4, garem1, rell1, LOC100490372, rassf2, fgf9, fgf8, pdgfa, htr1a, fgf23, fgf6, dusp16, dusp29, dusp1, lamtor1, egf, spry2, klhl31, tnip1,
adrb1, mapk8ip2, mdfi, dusp26, drd1, fgf1, radx, tpd52l1, igf1r, map2k1, dusp13b, dstyk, erbb4, crkl, il11, LOC116406646, taok1, aida, gadd45g, pdgfb, traf4, fgf16, ptpn1, LOC116411706, LOC116406645,
fgf23.2, LOC100492691
